Epidermodysplasia verruciformis
Homo sapiens, Enrichr library Jensen DISEASES

Set type: genes associated with a disease
Resource: http://diseases.jensenlab.org/

Genes (18):
DCAF7, FOXK2, LRRC8A, MCFD2, NR6A1, PVR, RHOH, SKI, SLC30A1, TAF10, TAF11, TAF13, TAF7, TMC2, TMC3, TMC4, TMC6, TMC8
